# muscle cell of ptilino-pharyngeal muscle 18a

Organism: Drosophila melanogaster
Source: FlyBase phenotype annotations (phenotypic class, or the anatomical structure affected)

Any muscle cell (FBbt:00005074) that is part of some ptilino-pharyngeal muscle 18a (FBbt:00058808).

Genes whose perturbation gives this phenotype (2):
- mcd1 (muscle cell death 1): mcd1<P57> (maternal effect) PMID:1634997; mcd1<P390> (maternal effect) PMID:1634997
- mcd2 (muscle cell death 2): mcd2<P561> (maternal effect) PMID:1634997; mcd2<P657> (maternal effect) PMID:1634997

Identifier: FBbt:00003284
Synonyms: muscle cell of ptilino-pharyngeal
Parent terms: is a cibarial muscle cell; is a somatic muscle cell of adult ptilinal muscle; is a temporary eclosion muscle cell; part of ptilino-pharyngeal muscle 18a
